# calcium:monoatomic cation antiporter activity

Organism: Arabidopsis thaliana
Source: Gene Ontology annotations
Aspect: molecular function
Evidence codes: IDA direct assay; IEA electronic annotation

Enables the transfer of a solute or solutes from one side of a membrane to the other according to the reaction: Ca2+(in) + cation(out) = Ca2+(out) + cation(in).

Genes annotated directly (2):
- AT1G53210 (sodium/calcium exchanger family protein / calcium-binding EF hand family protein): enables, IEA
- CAX4 (cation exchanger 4): enables, IDA PMID:11950973

Further genes annotated to more specific terms (9):
AT1G29020, AT2G34020, AT2G34030, AT4G31040, CAX1, CAX2, CAX3, CAX5, CAX6

Identifier: GO:0015368
Parent terms: is a calcium ion transmembrane transporter activity; is a metal cation:monoatomic cation antiporter activity
Child terms with annotated genes: calcium:sodium antiporter activity (1); calcium:proton antiporter activity (11)
